Organism: Homo sapiens
Source: miEAA, GO Annotations indirect mature

microRNAs (234):
hsa-miR-6739-3p, hsa-miR-6848-3p, hsa-miR-4530, hsa-miR-6895-3p, hsa-miR-6815-5p, hsa-miR-4755-3p, hsa-miR-4772-5p, hsa-miR-3613-3p, hsa-miR-342-3p, hsa-miR-6735-5p, hsa-miR-301a-3p, hsa-miR-1183, hsa-miR-6827-5p, hsa-miR-301b-5p, hsa-miR-423-3p, hsa-miR-6756-3p, hsa-miR-4768-3p, hsa-miR-6883-5p, hsa-miR-484, hsa-miR-4471, hsa-miR-548t-3p, hsa-miR-6765-3p, hsa-miR-192-5p, hsa-miR-4496, hsa-miR-6516-5p,
hsa-miR-335-5p, hsa-miR-3158-5p, hsa-miR-891a-3p, hsa-miR-1-3p, hsa-miR-4655-5p, hsa-miR-548az-3p, hsa-miR-3617-5p, hsa-miR-6832-3p, hsa-miR-4517, hsa-miR-642b-5p, hsa-miR-6879-5p, hsa-miR-196a-5p, hsa-miR-7843-5p, hsa-miR-4735-5p, hsa-miR-3192-3p, hsa-miR-3614-5p, hsa-miR-488-3p, hsa-miR-4726-5p, hsa-let-7e-5p, hsa-miR-516a-3p, hsa-let-7f-5p, hsa-miR-3663-5p, hsa-miR-6512-3p, hsa-miR-4701-3p, hsa-miR-616-5p,
hsa-miR-641, hsa-miR-3140-3p, hsa-miR-7851-3p, hsa-miR-877-3p, hsa-miR-8061, hsa-miR-4458, hsa-miR-3130-3p, hsa-miR-10a-3p, hsa-miR-570-3p, hsa-let-7b-5p, hsa-miR-3190-5p, hsa-miR-6818-3p, hsa-miR-8059, hsa-miR-215-5p, hsa-miR-362-3p, hsa-miR-454-3p, hsa-miR-4786-3p, hsa-miR-6881-3p, hsa-miR-6771-3p, hsa-miR-3148, hsa-miR-744-3p, hsa-miR-4436b-3p, hsa-miR-650, hsa-miR-6895-5p, hsa-miR-6771-5p,
hsa-miR-4640-3p, hsa-miR-4257, hsa-miR-130a-3p, hsa-miR-6785-5p, hsa-miR-7160-5p, hsa-miR-4500, hsa-miR-146a-3p, hsa-miR-7977, hsa-miR-548ap-3p, hsa-miR-130b-3p, hsa-miR-4766-5p, hsa-miR-4716-5p, hsa-miR-202-3p, hsa-miR-149-3p, hsa-miR-6840-3p, hsa-miR-140-3p, hsa-miR-1321, hsa-miR-26b-5p, hsa-miR-6515-5p, hsa-miR-4632-5p, hsa-miR-329-3p, hsa-miR-6786-3p, hsa-miR-6127, hsa-miR-548f-3p, hsa-miR-6742-3p,
hsa-miR-7847-3p, hsa-miR-3074-5p, hsa-miR-183-5p, hsa-miR-4268, hsa-miR-3119, hsa-miR-6797-5p, hsa-miR-4728-5p, hsa-miR-374a-5p, hsa-miR-593-3p, hsa-miR-301b-3p, hsa-miR-1247-3p, hsa-miR-3926, hsa-miR-873-3p, hsa-miR-1236-3p, hsa-miR-148b-3p, hsa-miR-187-3p, hsa-miR-4295, hsa-miR-4756-5p, hsa-miR-301a-5p, hsa-miR-6086, hsa-miR-372-5p, hsa-miR-3612, hsa-miR-383-5p, hsa-miR-4284, hsa-miR-8485,
hsa-miR-6865-5p, hsa-miR-3921, hsa-miR-6721-5p, hsa-miR-4635, hsa-miR-3681-5p, hsa-miR-5590-5p, hsa-miR-4776-3p, hsa-miR-4786-5p, hsa-miR-6511a-5p, hsa-miR-548a-3p, hsa-miR-6843-3p, hsa-miR-3678-3p, hsa-miR-27a-5p, hsa-miR-3175, hsa-miR-1910-3p, hsa-miR-93-3p, hsa-miR-6720-5p, hsa-let-7g-5p, hsa-miR-6131, hsa-miR-6129, hsa-miR-9500, hsa-miR-4649-3p, hsa-miR-4659b-5p, hsa-miR-6502-3p, hsa-miR-4653-5p,
hsa-miR-6501-5p, hsa-miR-371b-5p, hsa-miR-1262, hsa-miR-4659a-5p, hsa-miR-6499-3p, hsa-miR-1292-5p, hsa-miR-4722-5p, hsa-miR-302a-5p, hsa-miR-4537, hsa-miR-6736-3p, hsa-miR-410-3p, hsa-miR-1226-3p, hsa-miR-98-5p, hsa-miR-6500-3p, hsa-miR-6849-3p, hsa-miR-6884-5p, hsa-miR-6849-5p, hsa-miR-6760-5p, hsa-miR-1249-5p, hsa-miR-6746-5p, hsa-miR-7152-5p, hsa-miR-6736-5p, hsa-let-7c-5p, hsa-miR-4640-5p, hsa-miR-5681a,
hsa-miR-548e-3p, hsa-miR-338-3p, hsa-miR-1283, hsa-miR-6807-5p, hsa-miR-4760-5p, hsa-miR-548aa, hsa-miR-371a-5p, hsa-miR-3675-3p, hsa-let-7d-5p, hsa-miR-485-5p, hsa-miR-548s, hsa-miR-526b-5p, hsa-miR-377-3p, hsa-miR-455-3p, hsa-miR-6871-5p, hsa-miR-3151-3p, hsa-miR-576-5p, hsa-miR-3127-3p, hsa-miR-4761-3p, hsa-miR-4423-5p, hsa-miR-302f, hsa-miR-1827, hsa-miR-6730-5p, hsa-miR-665, hsa-miR-2467-3p,
hsa-miR-4695-5p, hsa-miR-548ar-3p, hsa-let-7a-5p, hsa-miR-516b-3p, hsa-miR-6776-5p, hsa-miR-4720-3p, hsa-miR-1228-3p, hsa-miR-3124-3p, hsa-miR-24-3p, hsa-miR-373-5p, hsa-miR-6801-5p, hsa-miR-4804-3p, hsa-let-7i-5p, hsa-miR-6130, hsa-miR-3666, hsa-miR-4510, hsa-miR-377-5p, hsa-miR-769-3p, hsa-miR-219b-3p, hsa-miR-4263, hsa-miR-6133, hsa-miR-3155a, hsa-miR-3155b, hsa-miR-194-5p, hsa-miR-4754,
hsa-miR-4739, hsa-miR-577, hsa-miR-375-3p, hsa-miR-6077, hsa-miR-7162-5p, hsa-miR-578, hsa-miR-5690, hsa-miR-196b-5p, hsa-miR-378a-3p

microRNA set: vacuolar proton-transporting V-type ATPase complex (GO:0016471)
